microRNA set: NONMMUG017190
Species: Mus musculus
Database: miEAA, NPInter mature

microRNAs (1):
- mmu-miR-668-3p
